Gene set: TG(16:1(9Z)/22:5(7Z,10Z,13Z,16Z,19Z)/22:4(7Z,10Z,13Z,16Z))
Species: Homo sapiens
Database: Harmonizome dataset HMDB Metabolites of Enzymes
Link: http://www.hmdb.ca/metabolites/HMDB49020
Set type: metabolite
Association: protein-metabolite associations by manual literature curation
Measurement: association by literature curation

Genes (34):
- LPL (lipoprotein lipase)
- MOGAT2 (monoacylglycerol O-acyltransferase 2)
- APOE (apolipoprotein E)
- PNLIPRP2 (pancreatic lipase related protein 2 (gene/pseudogene))
- LIPA (lipase A, lysosomal acid type)
- APOA4 (apolipoprotein A4)
- PNPLA3 (patatin like domain 3, 1-acylglycerol-3-phosphate O-acyltransferase)
- CEL (carboxyl ester lipase)
- DGAT2 (diacylglycerol O-acyltransferase 2)
- LIPF (lipase F, gastric type)
- APOA5 (apolipoprotein A5)
- SLC27A1 (solute carrier family 27 member 1)
- P4HB (prolyl 4-hydroxylase subunit beta)
- CPT1B (carnitine palmitoyltransferase 1B)
- CES1 (carboxylesterase 1)
- DGAT1 (diacylglycerol O-acyltransferase 1)
- PLB1 (phospholipase B1)
- APOA1 (apolipoprotein A1)
- LIPE (lipase E, hormone sensitive type)
- CPT2 (carnitine palmitoyltransferase 2)
- PNLIP (pancreatic lipase)
- LIPC (lipase C, hepatic type)
- CETP (cholesteryl ester transfer protein)
- MOGAT3 (monoacylglycerol O-acyltransferase 3)
- MGLL (monoglyceride lipase)
- APOB (apolipoprotein B)
- CPT1A (carnitine palmitoyltransferase 1A)
- LIPG (lipase G, endothelial type)
- CD36 (CD36 molecule (CD36 blood group))
- PNLIPRP1 (pancreatic lipase related protein 1)
- MTTP (microsomal triglyceride transfer protein)
- MOGAT1 (monoacylglycerol O-acyltransferase 1)
- PNPLA4 (patatin like domain 4, phospholipase and triacylglycerol lipase)
- APOC3 (apolipoprotein C3)
